Set: U20S
Species: Homo sapiens
Database: Enrichr library NCI-60 Cancer Cell Lines
Set type: genes highly expressed in a cancer cell line relative to other lines
Resource: http://biogps.org/downloads/

Genes (458):
PCOLCE2 PPP3R1 UBE2D4 FLNC CDSN IKZF5 SLFN12 PSPN GPR137 RBM19 MICALL1 ZSCAN32 MFAP3L CHD4 OGG1 RRP9 PRMT2IP CANT1 EPHB2 CHMP6 ALOXE3 TCL6 TAP2 GPR52 TRIO
IL18 VTI1B FOXJ2 WDR77 SAR1A TRPM2 LOC339290 OGFOD2 ATRX OVGP1 NXPE4 CACNB3 JAK3 NME7 AFF1 PRIM2 WBP11 EIF2AK1 SNRPD3 RPS14 ZNF7 MAP3K3 LOC100129361 ADAM29 NLE1
ART1 MARS1 PKNOX2 H1-0 SLC19A1 NECAP1 ALDH1L1 PES1 JADE1 LOC642236 DNAI2 MYO1F USP46 ZNF174 UBTF PRR5 CSDC2 PTPRN STRA13 ODC1 PPP2R1B DENND6B CYP4F2 SIGLEC9 MAGEA4
TRD B4GALT2 ERF MBD2 ARHGDIA EPN2 GLI2 CNOT9 RNASE3 CACNB1 MRPL12 CHAD PSMD3 BIRC5 MUC8 GEMIN6 GFUS PYCR3 GLRA2 CCL19 MAP3K19 TOMM22 PPP2R5E FOXD1 EIF2B3
MED7 DGKZ RPL13P5 RNMT CUZD1 HMGXB4 GLI3 BCCIP ALDH1B1 PRDM12 EIF2B4 SEL1L MAS1 TNFRSF25 GK2 POLR1G B4GALNT1 CENPS ST6GALNAC5 CADM4 SUV39H1 LINC01711 NEU3 NAP1L2 AGRN
PHTF2 POLD2 LPAL2 SLC5A2 PUF60 KLC2 ZNF280B ASH1L DNAAF11 MICALL2 TRPM6 PPIF PITPNB CARD8 CBX7 NRXN3 BAIAP2 S100A2 ZKSCAN5 DOK1 ATAD2 ELK1 HNRNPH3 PDLIM2 HTR3B
TEX261 WDR62 MAGOHB MED6 MAGEA5P RPS6KA4 ACTN2 INTS15 FNTB NCS1 MGC2889 GATA2 CBX2 PSMC5 DNAJA1 CXCR1 TCF20 CDC42EP1 DESI2 ALS2CL ZNF236 COPS6 EBNA1BP2 FOSL2 EXOSC2
PIGR ERBIN TFCP2L1 PAQR6 BMS1 RFPL3 BCAT1 CEP135 UMPS HSF1 SEC22A EFNB3 C6 CISD1 FOXN3 ADSL POLR1E SAMD4B FES NOC4L RBM25 MAGEC1 RPL10L CER1 TAF5L
ELAPOR1 MAGEA1 ZNF142 LRRC14 PURA NFYA PLEKHO2 ZNF410 NCR2 MTHFD1 UBE2K CDK13 CALB2 LOC222070 PLA2G3 DXO TUBA3C MT4 SFN IPO13 FTSJ1 TP63 AARSD1 GJD2 RRP12
CAMK2G PLAGL1 SLC1A5 YLPM1 DPH2 DIMT1 TSR3 CSNK1E FBXW10B UPB1 JMJD6 UTP3 PFKFB1 TCP11L1 DCLRE1A ZFP30 MRM1 EIF4E KCNJ9 CLIP4 GZMK SENP5 RBM14 IFT56 H2AZ2
FOXM1 MRM2 TMEM120B CCNF LOC100288178 PDLIM4 BPIFA1 B3GNT4 SLC7A6 FGF22 DOCK9 NTAQ1 DRD2 BCAP29 RANGAP1 TADA2A ZNF783 GAD2 WDR5B CPA2 ICOSLG CNTNAP1 C1GALT1 NAP1L3 WRAP53
SLCO1A2 RSAD1 APOOL RARA CDH15 MYL3 LZTR1 KPNA6 MRPL40 SV2B CPA4 TATDN2 CPAP PPP1R7 YWHAH MOB3B JRK ZW10 CHML CDC27 CCND2 PLAAT1 PLCE1 TEX13B ASCL1
NR6A1 UFD1 KCNQ3 PRAMEF10 ZC3H7B SNW1 ATF6B LOXL3 HTR4 STARD3 GRIN1 LRRC20 ARAF ANKRD40 NOVA2 TXNRD2 FUBP1 GPR6 MAX NPHS2 TPST2 SLC25A10 EIF2S1 CNR2 OSGEP
PALS1 LRRC23 CDK14 CDK9 ZPBP FGF6 KRT19P2 ALLC GRK6 KCNN1 ABCF3 LARP7 MT1G PMEPA1 MMP19 TLR6 TRABD TLR5 CYP3A4 TUBA3D OGA HSPA4 CENPA PFDN6 PLAA
KCTD14 MIS18A ELOVL1 FKBP4 CLTCL1 SNAPC1 HTR1B DRP2 RFC2 CYP4A11 COPS7B MRTFA MAGEA8 FZR1 POLR2D ACTL7A NT5C TOMM70 FGF1 PPP5C CEP43 CDC6 IGF2BP2 RDH5 SCAND2P
ANO2 DNAJB5 TEAD4 NF2 GON4L RECQL4 TBC1D13 SLCO2B1 ZMAT4 CASQ2 WTAP GTSE1 CHORDC1 LMOD1 TPSG1 RSPH14 VRK2 RORC TUBGCP3 SYNJ2 CWC25 YBX3 CA5B SRRD IFT38
REXO4 SMU1 LHX3 MAGEB2 SMAD5-AS1 TRAPPC10 APEX2 LOC100294391 AMPD2 CHST10 VOPP1 FANCG CEP55 AGO1 ELOA PHC3 SYNE1 SMYD5 RASGRF1 URI1 CSTF2 LINC00574 AGPS ZNF35 USP2
ARC INTS7 SHH RNF216 CTRL PLG TMCC1 DES PCLO FBLN1 RAP1GAP2 MAG TFE3 MLN PHB1 TYW2 RXYLT1 RGR LSM5 NDN MAU2 RBM10 ELK4 AEBP1 LOC441601
TDRKH PCID2 MT1E MYBPC3 ACRV1 NAGLU DNAJC7 LRP6
